GO term: UDP catabolic process
Species: Saccharomyces cerevisiae S288C
Database: Gene Ontology annotations
Description: The chemical reactions and pathways resulting in the breakdown of UDP, uridine (5'-)diphosphate.
Identifier: GO:0006256
Synonyms: UDP breakdown; UDP catabolism; UDP degradation
Parent terms: is a pyrimidine ribonucleoside diphosphate catabolic process; is a pyrimidine ribonucleotide catabolic process; is a UDP metabolic process
Aspect: biological process
Evidence codes: IBA biological aspect of ancestor

Genes annotated directly (1):
- YND1 (apyrase): involved in, IBA
